EGR3 (early growth response 3) (part 4 of 7)
Homo sapiens, GTRD 20.06

Method: at least one ChIP-seq meta-cluster of the factor in the promoter, -1000 to +100 bp from the transcription start site

Bound genes, continued:
ENSG00000279220, ENSG00000279227, ENSG00000279243, ENSG00000279250, ENSG00000279255, ENSG00000279257, ENSG00000279259, ENSG00000279283, ENSG00000279289, ENSG00000279306, ENSG00000279322, ENSG00000279329, ENSG00000279336, ENSG00000279340, ENSG00000279353, ENSG00000279362, ENSG00000279369, ENSG00000279372, ENSG00000279382, ENSG00000279393, ENSG00000279407, ENSG00000279426, ENSG00000279430, ENSG00000279431, ENSG00000279441,
ENSG00000279444, ENSG00000279446, ENSG00000279450, ENSG00000279455, ENSG00000279462, ENSG00000279480, ENSG00000279487, ENSG00000279491, ENSG00000279495, ENSG00000279504, ENSG00000279536, ENSG00000279539, ENSG00000279546, ENSG00000279549, ENSG00000279555, ENSG00000279567, ENSG00000279569, ENSG00000279572, ENSG00000279581, ENSG00000279584, ENSG00000279590, ENSG00000279593, ENSG00000279599, ENSG00000279601, ENSG00000279605,
ENSG00000279609, ENSG00000279610, ENSG00000279613, ENSG00000279617, ENSG00000279619, ENSG00000279631, ENSG00000279641, ENSG00000279672, ENSG00000279673, ENSG00000279686, ENSG00000279689, ENSG00000279691, ENSG00000279692, ENSG00000279693, ENSG00000279699, ENSG00000279708, ENSG00000279742, ENSG00000279743, ENSG00000279752, ENSG00000279753, ENSG00000279756, ENSG00000279771, ENSG00000279775, ENSG00000279781, ENSG00000279799,
ENSG00000279803, ENSG00000279806, ENSG00000279809, ENSG00000279811, ENSG00000279814, ENSG00000279827, ENSG00000279837, ENSG00000279840, ENSG00000279842, ENSG00000279846, ENSG00000279852, ENSG00000279865, ENSG00000279879, ENSG00000279886, ENSG00000279901, ENSG00000279910, ENSG00000279925, ENSG00000279930, ENSG00000279965, ENSG00000279977, ENSG00000279988, ENSG00000280003, ENSG00000280032, ENSG00000280035, ENSG00000280040,
ENSG00000280053, ENSG00000280121, ENSG00000280122, ENSG00000280129, ENSG00000280132, ENSG00000280138, ENSG00000280147, ENSG00000280152, ENSG00000280155, ENSG00000280161, ENSG00000280177, ENSG00000280186, ENSG00000280187, ENSG00000280194, ENSG00000280211, ENSG00000280217, ENSG00000280229, ENSG00000280233, ENSG00000280239, ENSG00000280247, ENSG00000280277, ENSG00000280287, ENSG00000280303, ENSG00000280310, ENSG00000280311,
ENSG00000280323, ENSG00000280331, ENSG00000280357, ENSG00000280412, ENSG00000280414, ENSG00000280417, ENSG00000280419, ENSG00000280426, ENSG00000280431, ENSG00000280440, ENSG00000280444, ENSG00000280530, ENSG00000280571, ENSG00000280603, ENSG00000280607, ENSG00000280717, ENSG00000280734, ENSG00000280778, ENSG00000280893, ENSG00000280987, ENSG00000281039, ENSG00000281126, ENSG00000281348, ENSG00000281501, ENSG00000281641,
ENSG00000282097, ENSG00000282199, ENSG00000282206, ENSG00000282278, ENSG00000282381, ENSG00000282527, ENSG00000282682, ENSG00000282718, ENSG00000282728, ENSG00000282827, ENSG00000282836, ENSG00000282840, ENSG00000282996, ENSG00000283010, ENSG00000283040, ENSG00000283138, ENSG00000283142, ENSG00000283143, ENSG00000283151, ENSG00000283155, ENSG00000283189, ENSG00000283196, ENSG00000283201, ENSG00000283208, ENSG00000283220,
ENSG00000283224, ENSG00000283233, ENSG00000283234, ENSG00000283299, ENSG00000283321, ENSG00000283332, ENSG00000283352, ENSG00000283411, ENSG00000283422, ENSG00000283430, ENSG00000283515, ENSG00000283525, ENSG00000283528, ENSG00000283529, ENSG00000283549, ENSG00000283563, ENSG00000283580, ENSG00000283590, ENSG00000283618, ENSG00000283619, ENSG00000283625, ENSG00000283635, ENSG00000283663, ENTPD1-AS1, ENTPD2,
ENTPD3-AS1, ENTPD4, ENTPD5, ENTPD6, ENTPD7, ENTPD8, ENTR1, ENTREP1, ENTREP2, ENTREP3, EOGT, EOLA1, EOLA1-DT, EOLA2, EOLA2-DT, EOMES, EP300, EP300-AS1, EP400, EP400P1, EPAS1, EPB41, EPB41L1, EPB41L2, EPB41L3,
EPB41L4A, EPB41L4A-DT, EPB41L4B, EPB41L5, EPC1, EPC1-AS1, EPC2, EPCAM, EPCIP-AS1, EPDR1, EPG5, EPHA1, EPHA1-AS1, EPHA10, EPHA2, EPHA3, EPHA4, EPHA5, EPHA5-AS1, EPHA6, EPHA7, EPHA8, EPHB1, EPHB2, EPHB3,
EPHB4, EPHB6, EPHX1, EPHX2, EPHX3, EPHX4, EPM2A, EPM2A-DT, EPM2AIP1, EPN1, EPN2, EPN3, EPOR, EPPK1, EPS15, EPS15L1, EPS8, EPS8L1, EPS8L2, EPS8L3, ERAL1, ERAP1, ERBB2, ERBB3, ERBB4,
ERBIN, ERC1, ERC2, ERCC1, ERCC2, ERCC3, ERCC5, ERCC6, ERCC6L, ERCC6L2, ERCC6L2-AS1, ERCC8, ERF, ERFE, ERG, ERG28, ERGIC1, ERGIC2, ERGIC3, ERH, ERI1, ERI2, ERI3, ERI3-IT1, ERICH1,
ERICH5, ERICH6, ERICH6-AS1, ERICH6B, ERLEC1, ERLIN1, ERLIN2, ERMAP, ERMARD, ERMP1, ERN1, ERO1A, ERO1B, ERP29, ERP44, ERRFI1, ERV3-1, ERVFRD-1, ERVK3-1, ESAM, ESAM-AS1, ESCO2, ESD, ESF1, ESM1,
ESPL1, ESPN, ESPNL, ESR1, ESR2, ESRP1, ESRP2, ESRRA, ESRRB, ESRRG, ESS2, ESYT1, ESYT2, ETAA1, ETF1, ETFA, ETFB, ETFBKMT, ETFDH, ETFRF1, ETHE1, ETNK1, ETNK1-DT, ETNK2, ETNPPL,
ETS1, ETS2, ETV1, ETV2, ETV3, ETV4, ETV5, ETV6, EVA1A, EVA1B, EVA1C, EVC, EVC2, EVI5, EVI5L, EVL, EVPL, EVPLL, EVX1-AS, EWSAT1, EWSR1, EXD1, EXD2, EXD3, EXO1,
EXO5, EXOC2, EXOC3, EXOC3L1, EXOC3L2, EXOC3L4, EXOC4, EXOC5, EXOC6, EXOC6B, EXOC7, EXOC8, EXOG, EXOSC1, EXOSC3, EXOSC4, EXOSC6, EXOSC7, EXOSC8, EXOSC9, EXPH5, EXT1, EXT2, EXTL1, EXTL2,
EXTL3, EXTL3-AS1, EYA1, EYA2, EYA3, EYA4, EZH1, EZH2, EZR, F11R, F12, F2R, F2RL1, F2RL2, F2RL3, F3, F5, F8, FA2H, FAABTP, FAAH, FAAP100, FAAP20, FAAP24, FABP3,
FABP5, FABP5P3, FABP5P5, FADD, FADS1, FADS2, FADS3, FADS6, FAF1, FAF2, FAH, FAHD1, FAIM2, FALEC, FAM107B, FAM110A, FAM110B, FAM110C, FAM110D, FAM111A, FAM111A-DT, FAM111B, FAM114A1, FAM114A2, FAM117A,
FAM117B, FAM120A, FAM120AOS, FAM120B, FAM120C, FAM131A, FAM131B, FAM131B-AS2, FAM131C, FAM133A, FAM133B, FAM135A, FAM135A-AS1, FAM13A, FAM13B, FAM13C, FAM149A, FAM149B1, FAM149B1P1, FAM151AP1, FAM151B, FAM151B-DT, FAM161A, FAM161B, FAM162A,
FAM167A, FAM168A, FAM168B, FAM169A, FAM169BP, FAM171A2, FAM171B, FAM174A, FAM174A-DT, FAM174B, FAM174C, FAM178B, FAM181A, FAM181A-AS1, FAM181B, FAM184A, FAM184B, FAM185A, FAM186A, FAM187A, FAM187B, FAM193A, FAM193B, FAM199X, FAM204A,
FAM20A, FAM20B, FAM20C, FAM215A, FAM216A, FAM217B, FAM219A, FAM219B, FAM21EP, FAM220A, FAM221A, FAM221B, FAM222A, FAM222B, FAM227A, FAM227B, FAM228B, FAM234A, FAM234B, FAM237B, FAM241A, FAM241B, FAM24B, FAM32A, FAM3A,
FAM3C, FAM41C, FAM43B, FAM47E, FAM47E-STBD1, FAM50A, FAM50B, FAM53A, FAM53B, FAM76A, FAM76B, FAM78A, FAM78B, FAM81A, FAM86B1, FAM86B2-DT, FAM86B3P, FAM86C1P, FAM86C2P, FAM86DP, FAM86EP, FAM86FP, FAM86GP, FAM86HP, FAM86JP,
FAM86KP, FAM89A, FAM89B, FAM8A1, FAM91A1, FAN1, FANCA, FANCB, FANCD2, FANCD2OS, FANCE, FANCG, FANCI, FANCL, FANK1, FAR1, FAR2, FARP1, FARP2, FARS2, FARSA, FARSA-AS1, FARSB, FAS, FASLG,
FASN, FASTK, FASTKD1, FASTKD2, FASTKD3, FASTKD4, FASTKD5, FAT1, FAU, FAXC, FAXDC2, FBF1, FBH1, FBL, FBLIM1, FBLL1, FBLN1, FBLN2, FBLN5, FBN1, FBN1-DT, FBN2, FBN3, FBRS, FBRSL1,
FBXL12, FBXL13, FBXL14, FBXL15, FBXL16, FBXL17, FBXL18, FBXL19, FBXL19-AS1, FBXL2, FBXL20, FBXL3, FBXL4, FBXL5, FBXL6, FBXL7, FBXL8, FBXL9P, FBXO10, FBXO11, FBXO15, FBXO16, FBXO17, FBXO2, FBXO21,
FBXO22, FBXO24, FBXO25, FBXO27, FBXO28, FBXO3, FBXO30, FBXO31, FBXO32, FBXO33, FBXO34, FBXO34-AS1, FBXO36, FBXO38, FBXO4, FBXO41, FBXO42, FBXO44, FBXO45, FBXO46, FBXO47, FBXO5, FBXO6, FBXO7, FBXO9,
FBXW11, FBXW2, FBXW4, FBXW4P1, FBXW5, FBXW7, FBXW8, FBXW9, FCF1, FCGR2A, FCGRT, FCHO1, FCHO2, FCHSD1, FCHSD2, FCMR, FCN3, FCRLB, FCSK, FDFT1, FDPS, FDX1, FDX2, FDXR, FECH,
FEM1B, FEN1, FENDRR, FER, FER1L4, FER1L5, FERMT1, FERMT2, FERMT3, FERRY3, FES, FEV, FEZF1, FEZF1-AS1, FEZF2, FFAR1, FFAR4, FGD1, FGD3, FGD4, FGD5-AS1, FGD6, FGF1, FGF10, FGF11,
FGF12, FGF12-AS1, FGF13, FGF13-AS1, FGF14, FGF18, FGF19, FGF2, FGF20, FGF21, FGF22, FGF3, FGF4, FGF5, FGF8, FGF9, FGFBP3, FGFR1, FGFR1OP2, FGFR2, FGFR3, FGFR4, FGFRL1, FGGY, FGR,
FH, FHAD1, FHDC1, FHIP1A, FHIP1A-DT, FHIP1B, FHIP2A, FHIP2B, FHIT, FHL1, FHL1P1, FHL2, FHL3, FHOD1, FHOD3, FIBCD1, FIBP, FICD, FIGN, FIGNL1, FIGNL2-DT, FILIP1L, FIP1L1, FIRRM, FIS1,
FITM2, FIZ1, FJX1, FKBP10, FKBP11, FKBP14, FKBP15, FKBP1A, FKBP1B, FKBP2, FKBP3, FKBP4, FKBP5, FKBP7, FKBP8, FKBP9, FKBP9P1, FKBPL, FKRP, FKTN, FKTN-AS1, FLAD1, FLCN, FLI1, FLII,
FLJ13224, FLJ16779, FLJ30679, FLJ33534, FLJ38576, FLNA, FLNB, FLNC, FLNC-AS1, FLOT1, FLOT2, FLRT2, FLRT2-AS1, FLRT3, FLT1, FLT3, FLT3LG, FLT4, FLVCR2, FLYWCH1, FLYWCH1-AS1, FLYWCH2, FMC1, FMC1-LUC7L2, FMN1,
FMN2, FMNL1, FMNL1-AS1, FMNL2, FMNL3, FMO5, FMR1, FMR1-AS1, FN1, FN3KRP, FNBP1, FNBP1L, FNBP4, FNDC1, FNDC1-AS1, FNDC10, FNDC11, FNDC3A, FNDC3B, FNDC4, FNDC5, FNDC7, FNIP1, FNIP2, FNTA,
FNTB, FO704657.1, FOCAD, FOCAD-AS1, FOLR1, FOLR3, FOS, FOSB, FOSL1, FOSL2, FOXA1, FOXA2, FOXA3, FOXB1, FOXC1, FOXC2, FOXD1, FOXD3, FOXD3-AS1, FOXD4L4, FOXE3, FOXF1, FOXF2, FOXG1, FOXI1,
FOXJ1, FOXJ2, FOXJ3, FOXK1, FOXK2, FOXL1, FOXM1, FOXN1, FOXN2, FOXN3, FOXN3-AS1, FOXN4, FOXO1, FOXO1B, FOXO3, FOXO4, FOXP1, FOXP2, FOXP4, FOXP4-AS1, FOXQ1, FOXRED1, FOXRED2, FOXS1, FP565171.1,
FPGS, FPGT, FPGT-TNNI3K, FRA10AC1, FRAS1, FRAT1, FRAT2, FREM1, FRG1, FRG1-DT, FRG1BP, FRG1HP, FRG1JP, FRMD1, FRMD3, FRMD3-AS1, FRMD4A, FRMD4B, FRMD5, FRMD6, FRMD6-AS1, FRMPD1, FRMPD2, FRS2, FRS3,
FRY, FRYL, FRZB, FSAF1, FSCN1, FSD1, FSD1L, FSIP2, FST, FSTL1, FSTL3, FSTL4, FSTL5, FTCD, FTH1, FTL, FTLP18, FTO, FTSJ1, FTSJ3, FTX, FUBP3, FUCA1, FUCA2, FUNDC1,
FUNDC2, FUOM, FURIN, FUS, FUT1, FUT4, FUT8, FUZ, FXN, FXR1, FXR2, FXYD1, FXYD2, FXYD3, FXYD4, FXYD5, FXYD6, FXYD6-FXYD2, FXYD7, FYCO1, FYN, FYRD1, FYTTD1, FZD1, FZD2,
FZD3, FZD4, FZD4-DT, FZD5, FZD7, FZD8, FZD9, FZR1, G0S2, G2E3, G3BP1, G3BP2, G6PC3, G6PD, GAA, GAB1, GAB2, GAB3, GAB4, GABARAP, GABARAPL1, GABARAPL2, GABBR1, GABBR2, GABPA,
GABPB1, GABPB2, GABRA2, GABRA4, GABRA5, GABRB1, GABRB2, GABRB3, GABRE, GABRG3, GABRP, GABRQ, GABRR1, GAD1, GAD2, GADD45A, GADD45B, GADD45G, GADL1, GAK, GAL, GAL3ST1, GAL3ST2, GALC, GALE,
GALK1, GALK2, GALM, GALNS, GALNT1, GALNT10, GALNT11, GALNT12, GALNT13, GALNT14, GALNT16, GALNT18, GALNT2, GALNT3, GALNT4, GALNT6, GALNT7, GALNT7-DT, GALNT8, GALNT9, GALNTL5, GALNTL6, GALP, GALR1, GALT,
GAMT, GAN, GANAB, GANC, GAP43, GAPDH, GAPDHP54, GAPDHS, GAPVD1, GAR1-DT, GAREM1, GAREM2, GARIN5A, GARNL3, GARRE1, GARS1, GART, GAS1, GAS2, GAS2L1, GAS2L3, GAS5, GAS6, GAS6-DT, GAS7,
GASK1A, GATA1, GATA2, GATA3, GATA3-AS1, GATA4, GATA6, GATA6-AS1, GATAD2A, GATAD2B, GATB, GATC, GATD1, GATD1-DT, GATD3, GATM, GAU1, GBA1, GBA1LP, GBA2, GBP6, GBX1, GBX2, GBX2-AS1, GCA,
GCAT, GCC1, GCC2, GCDH, GCFC2, GCGR, GCH1, GCHFR, GCK, GCLC, GCLM, GCM2, GCN1, GCNA, GCNT1, GCNT2, GCNT4, GCOM1, GCSH, GCSIR, GDAP1, GDAP1L1, GDAP2, GDE1, GDF1,
GDF10, GDF11, GDF15, GDF3, GDF5, GDF6, GDF9, GDI1, GDI2, GDNF, GDPD1, GDPD2, GDPD3, GDPD5, GDPGP1, GEM, GEMIN4, GEMIN5, GEMIN6, GEMIN7, GEMIN8, GEN1, GET1, GET3, GET4,
GFAP, GFER, GFI1, GFI1B, GFM1, GFM2, GFOD1, GFOD2, GFOD3P, GFPT1, GFPT2, GFRA1, GFRA2, GFRA3, GFUS, GFY, GGA1, GGA2, GGA3, GGACT, GGCT, GGCTP1, GGCX, GGH, GGN,
GGNBP2, GGPS1, GGT1, GGT6, GGT7, GGTA1, GH2, GHDC, GHITM, GHR, GHRL, GID4, GID8, GIGYF1, GIGYF2, GIN1, GINM1, GINS1, GINS2, GINS3, GINS4, GIPC1, GIPC2, GIPR, GIT1,
GIT2, GJA3, GJA4, GJA5, GJB1, GJB2, GJB3, GJB4, GJC1, GJC2, GJC3, GJD2, GJD2-DT, GJD3, GK, GK5, GKAP1, GLA, GLB1, GLB1L, GLB1L2, GLB1L3, GLCCI1, GLDC, GLDN,
GLE1, GLG1, GLI1, GLI2, GLI3, GLI4, GLIPR1L1, GLIPR1L2, GLIPR2, GLIS1, GLIS2, GLIS2-AS1, GLIS3, GLMN, GLMP, GLO1, GLRA3, GLRB, GLRX, GLRX2, GLRX3, GLRX5, GLS, GLS2, GLT8D1,
GLT8D2, GLTC1, GLTP, GLUD1, GLUD1P2, GLUD1P3, GLUL, GLYATL1, GLYATL1-AS1, GLYCTK, GLYR1, GM2A, GMCL1, GMDS, GMDS-DT, GMEB1, GMEB2, GMFB, GMFG, GMIP, GMNC, GMNN, GMPPA, GMPPB, GMPR,
GMPR2, GMPS, GNA11, GNA12, GNA13, GNA14-AS1, GNA15, GNA15-DT, GNAI1, GNAI2, GNAI3, GNAL, GNAO1, GNAO1-DT, GNAQ, GNAS, GNAS-AS1, GNAT2, GNAZ, GNB1, GNB1-DT, GNB1L, GNB2, GNB3, GNB4,
GNB5, GNE, GNG10, GNG11, GNG12, GNG12-AS1, GNG13, GNG2, GNG3, GNG4, GNG5, GNG7, GNG8, GNGT1, GNGT2, GNL1, GNL2, GNL3, GNL3L, GNLY, GNMT, GNPAT, GNPDA1, GNPDA2, GNPNAT1,
GNPTAB, GNPTG, GNRHR2, GNS, GOLGA1, GOLGA2, GOLGA2P5, GOLGA3, GOLGA4, GOLGA5, GOLGA6A, GOLGA6L2, GOLGA6L9, GOLGA7, GOLGA7B, GOLGA7B-DT, GOLGA8B, GOLGB1, GOLIM4, GOLM1, GOLM2, GOLPH3, GOLPH3L, GOLT1A, GOLT1B,
GON4L, GON7, GOPC, GORAB-AS1, GORASP1, GORASP2, GOSR2, GOT1, GOT1-DT, GOT2, GP1BB, GPA33, GPAA1, GPALPP1, GPAM, GPANK1, GPAT2P2, GPAT3, GPAT4, GPATCH1, GPATCH11, GPATCH2L, GPATCH3, GPATCH4, GPATCH8,
GPBAR1, GPBP1L1, GPC1, GPC1-AS1, GPC2, GPC3, GPC4, GPC5, GPC6, GPCPD1, GPD1, GPD1L, GPD2, GPER1, GPHN, GPHRA, GPHRB, GPI, GPKOW, GPLD1, GPM6A, GPM6B, GPN1, GPN2, GPN3,
GPNMB, GPR101, GPR107, GPR108, GPR119, GPR12, GPR132, GPR137, GPR137B, GPR137C, GPR139, GPR143, GPR146, GPR153, GPR155, GPR157, GPR158, GPR158-AS1, GPR160, GPR161, GPR162, GPR17, GPR173, GPR176, GPR176-DT,
GPR180, GPR183, GPR19, GPR199P, GPR20, GPR21, GPR25, GPR27, GPR3, GPR35, GPR37, GPR39, GPR4, GPR50-AS1, GPR55, GPR6, GPR63, GPR68, GPR78, GPR83, GPR85, GPRACR, GPRASP1, GPRASP2, GPRASP3,
GPRC5A, GPRC5B, GPRC5C, GPRIN1, GPRIN2, GPRIN3, GPS1, GPS2, GPS2P2, GPSM1, GPSM2, GPSM3, GPT, GPT2, GPX1, GPX3, GPX4, GPX5, GPX6, GRAMD1A, GRAMD1B, GRAMD1C, GRAMD2A, GRAMD2B, GRAMD4,
GRAP2, GRB10, GRB14, GRB2, GRB7, GREB1, GREB1L, GREB1L-DT, GREM2, GREP1, GRHL1, GRHL3, GRHPR, GRIA2, GRIA3, GRID1, GRID2IP, GRIFIN, GRIK3, GRIK4, GRIK5, GRIN1, GRIN2A, GRIN2B, GRIN2D,
GRIN3B, GRINA, GRIP1, GRIP2, GRIPAP1, GRK2, GRK3, GRK3-AS1, GRK4, GRK5, GRK6, GRM1, GRM2, GRM3, GRM4, GRM5, GRM6, GRM8, GRN, GRP, GRPEL1, GRPEL2, GRSF1, GRTP1, GRTP1-AS1,
GS1-24F4.2, GSAP, GSC, GSDMA, GSDME, GSE1, GSE1-AS1, GSEC, GSG1, GSG1L, GSK3A, GSK3B, GSK3B-DT, GSKIP, GSN, GSPT1, GSPT2, GSR, GSS, GSTA1, GSTA2, GSTA4, GSTA5, GSTCD, GSTK1,
GSTM2, GSTM3, GSTM5, GSTO1, GSTP1, GSTZ1, GSX1, GTF2A1, GTF2A1-AS1, GTF2A2, GTF2B, GTF2E1, GTF2E2, GTF2F1, GTF2F2, GTF2H1, GTF2H3, GTF2H4, GTF2H5, GTF2I, GTF2IP12, GTF2IRD1, GTF2IRD2B, GTF3A, GTF3C1,
GTF3C2, GTF3C2-AS2, GTF3C3, GTF3C4, GTF3C5, GTF3C6, GTPBP1, GTPBP2, GTPBP3, GTPBP4, GTPBP6, GTPBP8, GTSE1, GTSE1-DT, GUCA1A, GUCD1, GUCY1A1, GUCY1A2, GUCY1B1, GUF1, GUK1, GULP1, GUSB, GUSBP1, GUSBP11,
GUSBP2, GVQW3, GXYLT1, GXYLT2, GYG1, GYS1, GZF1, GZMM, H1-0, H1-10, H1-4, H1-9P, H2AC11, H2AC12, H2AC13, H2AC15, H2AC20, H2AC21, H2AC25, H2AC4, H2AC6, H2AC8, H2AX, H2AZ1, H2AZ2,
H2AZ2-DT, H2BC11, H2BC12, H2BC13, H2BC15, H2BC26, H2BC4, H2BC5, H2BC6, H2BC7, H2BC8, H3-3A, H3-3B, H3C4, H3P13, H4C1, H4C11, H4C16, H4C2, H4C3, H4C4, H4C8, H6PD, HAAO, HABP4,
HACD1, HACD2, HACD3, HACD4, HACE1, HACL1, HACL2, HADH, HADHA, HADHB, HAGH, HAGHL, HAGLR, HAMP, HAND1, HAND2, HAND2-AS1, HAP1, HAPLN1, HAPLN2, HAPLN4, HAPSTR1, HAPSTR2, HAR1B, HARBI1,
HARS1, HARS2, HAS2, HAS2-AS1, HAS3, HASPIN, HAT1, HAUS1, HAUS2, HAUS3, HAUS4, HAUS5, HAUS5-DT, HAUS7, HAUS8, HAVCR2, HAX1, HBA2, HBEGF, HBM, HBP1, HBS1L, HCCS, HCCS-DT, HCFC1,
HCFC1-AS1, HCFC1R1, HCFC2, HCG11, HCG15, HCG18, HCG25, HCG27, HCG9, HCK, HCN2, HCN3, HCN4, HCP5, HCRTR1, HCRTR2, HDAC1, HDAC10, HDAC11, HDAC11-AS1, HDAC2, HDAC3, HDAC4, HDAC4-AS1, HDAC5,
HDAC6, HDAC7, HDAC9, HDDC2, HDGF, HDGFL2, HDGFL3, HDHD3, HDHD5, HDHD5-AS1, HDIP1, HDLBP, HEATR1, HEATR3, HEATR4, HEATR5A, HEATR5A-DT, HEATR5B, HEBP1, HEBP2, HECA, HECTD1, HECTD2, HECTD3, HECTD4,
HECW1, HECW1-IT1, HECW2, HEG1, HELLS, HELZ, HELZ2, HEMK1, HEMK2, HEPHL1, HERC2P2, HERC3, HERC4, HERC5, HERC6, HERPUD1, HERPUD2, HERPUD2-AS1, HES1, HES2, HES4, HES6, HES7, HEXA, HEXA-AS1,
HEXB, HEXD, HEXIM1, HEXIM2, HEXIM2-AS2, HEY1, HEY2, HEY2-AS1, HEYL, HFE, HFM1, HGF, HGFAC, HGH1, HGS, HGSNAT, HHAT, HHATL, HHATL-AS1, HHEX, HHIP, HHIP-AS1, HHIPL1, HHIPL2, HIBADH,
HIBCH, HIC1, HID1, HIF1A, HIF1A-AS3, HIF1AN, HIF3A, HIGD1A, HIGD2B, HIKESHI, HILPDA, HILPDA-AS1, HINFP, HINT1, HINT2, HIP1, HIP1R, HIPK1, HIPK1-AS1, HIPK2, HIPK3, HIRA, HIRIP3, HIVEP1, HIVEP2,
HIVEP3, HJURP, HJV, HK1, HK2, HK2-DT, HKDC1, HLA-B, HLA-C, HLA-DMA, HLA-DOA, HLA-DPA1, HLA-DPB1, HLA-DQA1, HLA-DQB1, HLA-DRB1, HLA-DRB5, HLA-E, HLA-F, HLA-Z, HLCS, HLCS-AS1, HLF, HLTF, HLTF-AS1,
HLX, HLX-AS1, HM13, HM13-AS1, HM13-IT1, HMBOX1, HMBS, HMCES, HMCN1, HMCN2, HMG20A, HMG20B, HMGA1, HMGA2, HMGB1, HMGB2, HMGB3, HMGB3P22, HMGB3P29, HMGCL, HMGCLL1, HMGCR, HMGCS1, HMGCS2, HMGN1,
HMGN2, HMGN3, HMGN3-AS1, HMGN4, HMGN5, HMGXB3, HMMR, HMOX1, HMOX2, HMSD, HMX1, HMX2, HMX3, HNF4G, HNRNPA0, HNRNPA1, HNRNPA2B1, HNRNPA3, HNRNPA3P16, HNRNPAB, HNRNPC, HNRNPD, HNRNPDL, HNRNPDLP1, HNRNPF,
HNRNPH1, HNRNPH2, HNRNPH3, HNRNPK, HNRNPL, HNRNPLL, HNRNPLP1, HNRNPM, HNRNPR, HNRNPU, HNRNPUL1, HNRNPUL2, HNRNPUL2-BSCL2, HOATZ, HOGA1, HOMER1, HOMER2, HOMER3, HOMEZ, HOOK1, HOOK2, HOOK3, HOPX, HOTAIR, HOTAIRM1,
HOXA-AS3, HOXA1, HOXA10, HOXA10-AS, HOXA11, HOXA11-AS, HOXA13, HOXA3, HOXA4, HOXA5, HOXA6, HOXA7, HOXA9, HOXB-AS1, HOXB-AS3, HOXB-AS4, HOXB13, HOXB2, HOXB3, HOXB5, HOXB6, HOXB7, HOXB8, HOXB9, HOXC-AS1,
HOXC-AS2, HOXC10, HOXC11, HOXC12, HOXC13, HOXC4, HOXC5, HOXC6, HOXC9, HOXD1, HOXD10, HOXD11, HOXD12, HOXD13, HOXD3, HOXD8, HP1BP3, HPCA, HPCAL1, HPCAL4, HPF1, HPGD, HPN, HPRT1, HPS1,
HPS3, HPS4, HPS5, HPS6, HPSE, HR, HRAS, HRC, HRCT1, HRH1, HRH2, HRH3, HRK, HS1BP3, HS2ST1, HS3ST1, HS3ST2, HS3ST3A1, HS3ST3B1, HS3ST5, HS3ST6, HS6ST1, HS6ST3, HSBP1, HSBP1L1,
HSCB, HSD11B1-AS1, HSD11B1L, HSD11B2, HSD17B1, HSD17B1-AS1, HSD17B10, HSD17B11, HSD17B12, HSD17B14, HSD17B1P1, HSD17B4, HSD17B6, HSD17B7, HSD17B7P2, HSD17B8, HSD3B2, HSD3B7, HSD52, HSDL1, HSDL2, HSF1, HSF2, HSF2BP, HSF4,
HSH2D, HSP90AA1, HSP90AB1, HSP90B1, HSP90B2P, HSPA12A, HSPA12A-AS1, HSPA12B, HSPA13, HSPA14, HSPA1A, HSPA1B, HSPA2, HSPA2-AS1, HSPA4, HSPA4L, HSPA5, HSPA5-DT, HSPA6, HSPA8, HSPA9, HSPB1, HSPB2, HSPB2-C11orf52, HSPB6,
HSPB7, HSPB9, HSPBAP1, HSPBP1, HSPD1, HSPE1, HSPE1-MOB4, HSPE1P24, HSPG2, HSPH1, HTATIP2, HTATSF1, HTD2, HTR1B, HTR1E, HTR3A, HTR4, HTR5A, HTR6, HTR7, HTR7P1, HTRA1, HTRA2, HTRA3, HTT,
HTT-AS, HUNK, HUS1, HUWE1, HVCN1, HYAL1, HYAL2, HYAL3, HYCC1, HYCC2, HYI, HYI-AS1, HYLS1, HYOU1, HYPK, IAH1, IARS1, IARS2, IBA57, IBA57-DT, IBTK, ICA1, ICA1L, ICAM3, ICAM4,
ICAM4-AS1, ICAM5, ICE1, ICE2, ICMT, ICMT-DT, ID1, ID2, ID2-AS1, ID3, ID4, IDE, IDH1, IDH1-AS1, IDH2, IDH3A, IDH3B, IDH3G, IDI1, IDI2-AS1, IDNK, IDS, IDUA, IER2, IER3,
IER3IP1, IER5, IER5L, IFFO1, IFFO2, IFI27, IFI27L1, IFI27L2, IFI30, IFI35, IFI6, IFIH1, IFIT1, IFITM1, IFITM10, IFITM5, IFITM9P, IFNAR1, IFNAR2, IFNGR1, IFNGR2, IFNL1, IFNLR1, IFRD1, IFRD2,
IFT122, IFT140, IFT172, IFT20, IFT22, IFT25, IFT27, IFT38, IFT46, IFT52, IFT54, IFT56, IFT57, IFT70A, IFT70B, IFT74, IFT74-AS1, IFT80, IFT88, IFTAP, IGBP1, IGDCC3, IGDCC4, IGF1R, IGF2,
IGF2-AS, IGF2BP1, IGF2BP2, IGF2BP3, IGF2R, IGFBP2, IGFBP3, IGFBP4, IGFBP5, IGFBP6, IGFL4, IGFLR1, IGFN1, IGHD1-14, IGHD6-19, IGHD6-25, IGHD6-6, IGHEP2, IGHMBP2, IGLV1-36, IGLV1-44, IGLV1-47, IGLV1-51, IGLV2-11, IGLV2-8,
IGLV3-12, IGLV6-57, IGLV7-46, IGLVI-70, IGSF1, IGSF11, IGSF21, IGSF22, IGSF3, IGSF8, IGSF9, IGSF9B, IHH, IK, IKBIP, IKBKB, IKBKB-DT, IKBKE, IKBKG, IKZF1, IKZF2, IKZF3, IKZF4, IKZF5, IL10,
IL10RA, IL10RB, IL11, IL11RA, IL12A, IL12B, IL12RB1, IL12RB2, IL13RA1, IL15, IL15RA, IL17B, IL17D, IL17RA, IL17RB, IL17RC, IL17RD, IL18BP, IL18R1, IL1R1, IL1RAP, IL1RAPL2, IL20RA, IL21R, IL23A,
IL24, IL27RA, IL2RB, IL2RG, IL32, IL34, IL40, IL4I1, IL4R, IL5, IL5RA, IL6, IL6R, IL6ST, IL6ST-DT, IL7, ILDR1, ILDR2, ILF2, ILF3, ILF3-DT, ILK, ILKAP, ILRUN, ILRUN-AS1,
IMMP2L, IMMT, IMP3, IMP4, IMPA1, IMPA2, IMPACT, IMPDH1, IMPDH2, IMPG1, INA, INAFM1, INAFM2, INAVA, INCA1, INF2, ING1, ING2, ING2-DT, ING3, ING4, ING5, INGX, INHA, INHBB,
INHBE, INIP, INKA1, INKA2, INKA2-AS1, INMT, INO80, INO80B, INO80B-WBP1, INO80C, INO80E, INPP1, INPP4A, INPP4B, INPP5A, INPP5B, INPP5E, INPP5F, INPP5J, INPP5K, INPPL1, INS, INS-IGF2, INSIG1, INSIG1-DT,
INSIG2, INSM2, INSR, INSYN1, INSYN2A, INTS1, INTS10, INTS11, INTS12, INTS13, INTS14, INTS15, INTS2, INTS3, INTS4, INTS4P1, INTS5, INTS6, INTS6-AS1, INTS6L, INTS6L-AS1, INTS6P1, INTS7, INTS8, INTS9,
INTU, INVS, IP6K1, IP6K2, IP6K3, IPMK, IPO11, IPO13, IPO4, IPO5, IPO7, IPO8, IPO9, IPO9-AS1, IPPK, IQANK1, IQCC, IQCE, IQCF3, IQCF5, IQCH, IQCH-AS1, IQCK, IQCM, IQCN,
IQGAP1, IQGAP2, IQGAP2-AS1, IQGAP3, IQSEC1, IQSEC2, IQSEC3, IQSEC3-AS3, IQSEC3P2, IQUB, IRAG1-AS1, IRAK1, IRAK4, IREB2, IRF1, IRF2, IRF2-DT, IRF2BP1, IRF2BP2, IRF2BPL, IRF3, IRF4, IRF5, IRF6, IRF8,
IRF9, IRGC, IRGQ, IRS1, IRS2, IRS4, IRX3, IRX4, IRX4-DT, IRX5, IRX6, ISCA1, ISCA2, ISCU, ISG15, ISG20, ISG20L2, ISL1, ISL1-DT, ISL2, ISLR, ISLR2, ISM1, ISM2, ISOC1,
ISOC2, IST1, ISX, ISY1, ISY1-RAB43, ISYNA1, ITFG1, ITFG2, ITFG2-AS1, ITGA11, ITGA2, ITGA2-AS1, ITGA2B, ITGA3, ITGA4, ITGA5, ITGA6, ITGA7, ITGA8, ITGA9, ITGA9-AS1, ITGAD, ITGAE, ITGAL, ITGAM,
ITGAV, ITGAX, ITGB1, ITGB1-DT, ITGB1BP1, ITGB2, ITGB3, ITGB3BP, ITGB4, ITGB6, ITGB7, ITGB8, ITIH3, ITIH4, ITIH5, ITK, ITLN2, ITM2A, ITM2B, ITM2C, ITPA, ITPK1, ITPKA, ITPKB, ITPKC,
ITPR1, ITPR1-DT, ITPR2, ITPR3, ITPRID2, ITPRIP, ITPRIPL2, ITSN1, ITSN2, IVD, IVNS1ABP, IWS1, IZUMO1, IZUMO4, JADE1, JADE2, JADE3, JAG1, JAG2, JAGN1, JAK1, JAK2, JAK3, JAKMIP1, JAKMIP1-DT,
JAKMIP2, JAKMIP2-AS1, JAKMIP3, JARID2, JARID2-AS1, JAZF1, JCAD, JCADP1, JDP2, JHY, JKAMP, JMJD1C, JMJD1C-AS1, JMJD4, JMJD6, JMJD7, JMJD7-PLA2G4B, JMJD8, JOSD2, JPH1, JPH2, JPH3, JPH4, JPT1, JPT2,
JPX, JRK, JRKL, JSRP1, JTB, JTB-DT, JUN, JUNB, JUND, JUP, KALRN, KANK1, KANK2, KANK3, KANK4, KANSL1, KANSL1-AS1, KANSL1L, KANSL2, KANSL3, KARS1, KASH5, KAT14, KAT2A, KAT2B,
KAT5, KAT6A, KAT6B, KAT7, KAT8, KATNA1, KATNAL1, KATNB1, KATNBL1, KATNIP, KAZALD1, KAZALD1-DT, KAZN, KBTBD11, KBTBD11-AS1, KBTBD11-OT1, KBTBD2, KBTBD3, KBTBD4, KBTBD6, KBTBD6-DT, KBTBD7, KBTBD8, KC877392.1, KCMF1,
KCNA1, KCNA10, KCNA2, KCNA3, KCNA4, KCNA5, KCNA6, KCNA6-AS1, KCNAB1, KCNAB2, KCNAB3, KCNB1, KCNB2, KCNC1, KCNC2, KCNC3, KCNC4, KCNC4-DT, KCND1, KCND2, KCND3, KCNE3, KCNF1, KCNG1, KCNG3,
KCNH1, KCNH2, KCNH3, KCNH4, KCNH5, KCNH6, KCNH8, KCNIP1, KCNIP1-AS1, KCNIP2, KCNIP2-AS1, KCNIP3, KCNIP4, KCNJ10, KCNJ11, KCNJ14, KCNJ2, KCNJ2-AS1, KCNJ3, KCNJ4, KCNJ5, KCNJ5-AS1, KCNJ6, KCNJ8, KCNK1,
KCNK10, KCNK12, KCNK13, KCNK15, KCNK2, KCNK3, KCNK4, KCNK5, KCNK6, KCNK7, KCNK9, KCNMA1, KCNMB4, KCNN1, KCNN2, KCNN3, KCNN4, KCNQ1, KCNQ1OT1, KCNQ2, KCNQ3, KCNQ4, KCNQ5, KCNS1, KCNS2,
KCNS3, KCNT1, KCNT2, KCNV1, KCP, KCTD1, KCTD10, KCTD11, KCTD12, KCTD13, KCTD14, KCTD15, KCTD16, KCTD17, KCTD18, KCTD19, KCTD2, KCTD21-AS1, KCTD3, KCTD5, KCTD6, KCTD7, KCTD8, KCTD9, KDELR1,
KDELR2, KDELR3, KDF1, KDM1A, KDM1B, KDM2A, KDM2B, KDM3A, KDM3B, KDM4B, KDM4D, KDM5A, KDM5B, KDM5C, KDM6A, KDM6B, KDM7A, KDM7A-DT, KDM8, KDR, KDSR, KDSR-DT, KEAP1, KEL, KF456478.1,
KGD4, KHDC1, KHDC1-AS1, KHDC4, KHDRBS1, KHDRBS3, KHK, KHNYN, KHSRP, KIAA0040, KIAA0232, KIAA0319, KIAA0319L, KIAA0408, KIAA0513, KIAA0586, KIAA0753, KIAA0825, KIAA0930, KIAA1143, KIAA1191, KIAA1191P2, KIAA1210, KIAA1217, KIAA1328,
KIAA1549, KIAA1586, KIAA1614, KIAA1671, KIAA1755, KIAA1958, KIAA2012, KIAA2013, KICS2, KIF11, KIF12, KIF13A, KIF13B, KIF14, KIF15, KIF16B, KIF17, KIF18A, KIF1A, KIF1B, KIF1C, KIF20A, KIF20B, KIF21A, KIF21B,
KIF22, KIF23, KIF23-AS1, KIF25, KIF26A, KIF27, KIF2C, KIF3A, KIF3B, KIF3C, KIF4A, KIF5A, KIF5B, KIF5C, KIF6, KIF7, KIF9, KIFAP3, KIFBP, KIFC1, KIFC2, KIFC3, KIN, KIRREL1, KIRREL2,
KIRREL3, KIRREL3-AS3, KISS1, KISS1R, KIT, KITLG, KIZ, KL, KLC1, KLC2, KLC3, KLC4, KLF10, KLF11, KLF13, KLF14, KLF16, KLF2, KLF2-DT, KLF3, KLF4, KLF5, KLF6, KLF7, KLF8,
KLHDC1, KLHDC10, KLHDC2, KLHDC3, KLHDC4, KLHDC7A, KLHDC8A, KLHDC8B, KLHDC9, KLHL11, KLHL12, KLHL14, KLHL17, KLHL18, KLHL2, KLHL20, KLHL21, KLHL22, KLHL24, KLHL25, KLHL26, KLHL27, KLHL28, KLHL29, KLHL3,
KLHL31, KLHL32, KLHL35, KLHL36, KLHL4, KLHL40, KLHL42, KLHL5, KLHL7, KLHL8, KLHL9, KLK1, KLK10, KLK11, KLK13, KLK15, KLK2, KLK3, KLK4, KLK5, KLK6, KLK7, KLK8, KLK9, KLLN,
KLRG2, KLRK1-AS1, KMT2A, KMT2B, KMT2C, KMT2D, KMT2E, KMT5A, KMT5B, KMT5C, KNCN, KNDC1, KNL1, KNOP1, KNSTRN, KNTC1, KPNA1, KPNA2, KPNA3, KPNA4, KPNA5, KPNB1, KPNB1-DT, KPTN, KRABD2,
KRABD3, KRABD4, KRABD5, KRAS, KRCC1, KREMEN1, KREMEN2, KRI1, KRIT1, KRR1, KRT1, KRT10, KRT10-AS1, KRT13, KRT14, KRT15, KRT16, KRT16P4, KRT16P6, KRT17, KRT17P3, KRT17P6, KRT18, KRT18P34, KRT18P55,
KRT3, KRT36, KRT4, KRT42P, KRT5, KRT6A, KRT7, KRT7-AS, KRT71, KRT73, KRT73-AS1, KRT75, KRT78, KRT79, KRT8, KRT80, KRT86, KRT8P33, KRT8P43, KRT8P46, KRT8P7, KRT8P9, KRT9, KRTAP10-1, KRTAP10-10,
KRTAP10-2, KRTAP10-3, KRTAP10-4, KRTAP10-9, KRTAP5-1, KRTAP5-10, KRTAP5-11, KRTAP5-2, KRTAP5-3, KRTAP5-4, KRTAP5-7, KRTAP5-8, KRTAP5-AS1, KRTAP6-1, KRTCAP2, KRTCAP3, KRTDAP, KSR1, KSR2, KTN1, KTN1-AS1, KXD1, KY, KYAT1, L1CAM,
L1CAM-AS1, L2HGDH, L3HYPDH, L3MBTL1, L3MBTL2, L3MBTL3, L3MBTL4, LACC1, LACTB, LACTB2, LACTB2-AS1, LAD1, LAG3, LAGE3, LAIR1, LAMA1, LAMA3, LAMA4, LAMA5, LAMB1, LAMB2, LAMB3, LAMB4, LAMC1, LAMC2,
LAMP1, LAMP2, LAMP3, LAMP5-AS1, LAMTOR1, LAMTOR2, LAMTOR4, LAMTOR5, LAMTOR5-AS1, LANCL1, LANCL2, LANCL3, LAP3, LAPTM4A, LAPTM4B, LAPTM5, LARGE1, LARGE1-AS1, LARGE2, LARP1, LARP1B, LARP4, LARP4B, LARP4B-DT, LARP6,
LARP7, LARS1, LARS2, LAS1L, LASP1, LAT, LAT2, LATS1, LATS2, LAYN, LBH, LBHD1, LBR, LBX1, LBX1-AS1, LBX2, LBX2-AS1, LCA5, LCA5L, LCAT, LCDR, LCE1C, LCIIAR, LCK, LCLAT1,
LCMT1, LCMT1-AS1, LCN10, LCN12, LCN15, LCN1P1, LCN2, LCN6, LCN8, LCN9, LCOR, LCORL, LCP1, LDAF1, LDB1, LDC1P, LDHA, LDHB, LDHC, LDLR, LDLRAD1, LDLRAD3, LDLRAD4, LDLRAD4-AS3, LDLRAP1,
LDOC1, LEF1, LEF1-AS1, LEFTY1, LEFTY2, LEKR1, LEMD1, LEMD1-AS1, LEMD2, LENEP, LENG1, LENG8, LENG8-AS1, LEPR, LEPROT, LEPROTL1, LETM1, LETM1P1, LETM2, LETR1, LFNG, LGALS1, LGALS13, LGALS2, LGALS3,
LGALS3BP, LGALS4, LGALS7B, LGALS8, LGALSL, LGI1, LGI2, LGI3, LGI4, LGMN, LGR4, LGR4-AS1, LGR5, LHB, LHFPL2, LHFPL3, LHFPL5, LHFPL6, LHFPL7, LHPP, LHX1, LHX1-DT, LHX2, LHX2-AS1, LHX3,
LHX4, LHX6, LHX8, LHX9, LIAS, LIAT1, LIF-AS1, LIFR-AS1, LIG1, LIG3, LIG4, LILRA2, LILRB3, LIMA1, LIMCH1, LIMD1, LIMD2, LIME1, LIMK1, LIMK2, LIMS2, LIN28A, LIN28B, LIN28B-AS1, LIN37,
LIN52, LIN54, LIN7A, LIN7B, LIN7C, LIN9, LINC-PINT, LINC00028, LINC00112, LINC00114, LINC00163, LINC00165, LINC00173, LINC00229, LINC00240, LINC00303, LINC00311, LINC00327, LINC00339, LINC00355, LINC00365, LINC00426, LINC00445, LINC00466, LINC00467,
LINC00471, LINC00472, LINC00473, LINC00479, LINC00485, LINC00494, LINC00523, LINC00533, LINC00578, LINC00592, LINC00602, LINC00606, LINC00612, LINC00619, LINC00620, LINC00629, LINC00632, LINC00652, LINC00662, LINC00667, LINC00668, LINC00671, LINC00680, LINC00682, LINC00687
